Organism: Homo sapiens
Source: DisGeNET, all sources
Class: Disease or Syndrome

Score 0.3 or more (5):
TNF, IL1B, IL1A, IL6, CYP27B1

Score 0.1 to 0.3 (2):
HCP5 PTPN22

Score below 0.1, mostly text-mined (176):
HLA-DRB1 TRBV20OR9-2 TLR3 CTLA4 DMD GTF2H1 HLA-DQA1 IL17A MB MMP9 EXOSC10 TLR4 VEGFA DYSF SQSTM1 KHDRBS1 SMUG1 NUP62 DCTN4 TLR7 TLR9 NT5C1A BLK CD28 CD40LG
HARS1 HLA-B HLA-C HMGB1 IFNA1 IFNB1 IL2 IL4 IL15 PLAAT4 CCL21 SDC1 ADAM17 TGM2 CDR3 LILRB1 TRIM33 IFIH1 FAM167A RBM45 CLEC4C ACR ACTN3 AGER ALOX5
AIRE CALD1 CAMP CD80 CD86 CD40 CD68 CDKN2A CHI3L1 CHIT1 CLCN1 CCR7 CPM CRP CCN2 DAG1 DNASE1L3 ELANE ERBB3 FABP3 GPT NR3C1 HGF HLA-DPB1 IFNA13
IFNG CCN1 IL2RA IL3RA IL6ST IL15RA IL18 CXCL10 IRF5 ISG20 KARS1 STMN1 SMAD2 MEFV MIF MIP MMP1 MMP2 MMP7 MYD88 MYH2 NFKB1 NOS2 PMS1 EXOSC9
POMC PROC PTGS1 PTGS2 PTPRC RIEG2 RIT2 S100A9 S100A11 S100B SCN4A CCL2 CCL17 CCL19 CCL22 CXCL12 SMN1 SMN2 FSCN1 SNRPN SOD1 CNTN2 TERT TGFB1 TIA1
TIMP1 TNFAIP3 TNFRSF1A TNFRSF1B TP53 TYK2 UTRN BEST1 CXCR4 ADAM19 SNURF SOCS3 CD163 OPTN CDK2AP2 GNLY NFAT5 SUB1 RPP14 PUF60 TARDBP HARS2 CABIN1 RIGI IL1RAPL2
AGO2 HPGDS LAMTOR2 DCPS CD207 IL21R IL22 FOXP3 CKLF ISYNA1 SF3B6 NECAP2 DEFB103B SLURP1 IL21 IGAN1 ROBO3 FSD1 FSD1L NLRP3 GLIS3 MIR21 DEFB103A MIR381 MIR193B
H3P8

Disease: Polymyositis
UMLS: C0085655
